Waardenburg syndrome
Saccharomyces cerevisiae S288C, Alliance of Genome Resources disease annotations

A syndrome characterized by varying degrees of deafness, minor defects in structures arising from the neural crest and pigmentation anomalies of the hair, the skin and/or the iris of both eyes.

Identifier: DOID:9258
Synonyms: Klein's syndrome; Klein Syndrome; van der Hoeve Halbertsona Waardenburg syndrome; Waardenburg's syndrome; White Forelock (Poliosis) Syndrome with Multiple Congenital Malformations
Parent terms: is a autosomal dominant disease; is a syndrome; is a Multiple Abnormalities
Child terms with annotated genes: Waardenburg syndrome type 1 (1); Waardenburg Syndrome Type 2 (1)
Evidence codes: IEA electronic annotation

Associated genes (1):
- RTG3 (Rtg3p): implicated via orthology, IEA based on MITF (Hsa)
